scalp-ear-nipple syndrome
Homo sapiens, Alliance of Genome Resources disease annotations

An ectodermal dysplasia characterized by cutis aplasia of the scalp, breast anomalies that range from hypothelia or athelia to amastia, and minor anomalies of the external ears that has material basis in heterozygous mutation in the KCTD1 gene on chromosome 18q11.2.

Identifier: DOID:0111550
Synonyms: Finlay-Marks syndrome; hereditary syndrome of lumpy scalp, odd ears and rudimentary nipples; SENS; SEN syndrome
Parent terms: is a autosomal dominant disease; is a hypospadias; is a ectodermal dysplasia; is a Muscle Hypotonia
Evidence codes: IAGP association of genotype and phenotype; IEA electronic annotation

Associated genes (1):
- KCTD1 (potassium channel tetramerization domain containing 1): implicated, IAGP | implicated via orthology, IEA based on Kctd1 (Mmu)
